microRNA set: mir-471
Species: Rattus norvegicus
Database: miEAA, miRBase Family precursor

microRNAs (1):
- rno-mir-471
